Pathway: Leigh disease pathway
Species: Rattus norvegicus
Database: Rat Genome Database Pathway Ontology annotations
Description: A neurometabolic disorder affecting the central nervous system, caused by defects in mitochondrial and/or nuclear genes involved in energy metabolic pathways.
Identifier: PW:0001416
Synonyms: Infantile necrotizing encephalomyelopathy pathway; juvenile subacute necrotizing encephalomyelopathy pathway; Leigh syndrome pathway; subacute necrotizing encephalomyelopathy pathway
Parent terms: is a inborn error of brain metabolic pathway; is a inborn error of pyruvate metabolism pathway
Evidence codes: ISO sequence orthology

Genes annotated directly: ISO from SMPDB (21):
Acaca, Acat1, Acot12, Acss2, Acyp1, Akr1b1, Aldh2, Dlat, Dld, Glo1, Grhpr, Hagh, Ldhd, Mdh1, Me1, Me2, Pc, Pck1, Pdha1, Pdhb, Pklr
